Organism: Bos taurus
Source: Gene Ontology annotations
Aspect: biological process
Evidence codes: HDA high-throughput direct assay; IBA biological aspect of ancestor; IDA direct assay; IEA electronic annotation; ISS sequence or structural similarity

Genes annotated directly (32):
- MRPS18A: involved in, HDA PMID:11402041
- MRPL45: involved in, ISS
- MRPS18B: involved in, HDA PMID:11402041; IEA
- MRPS21: involved in, HDA PMID:11402041
- MRPS27: involved in, IEA; ISS
- MRPS26: involved in, HDA PMID:11402041
- MRPS23: involved in, HDA PMID:11402041
- MRPS7: involved in, HDA PMID:11402041
- GATC (glutamyl-tRNA amidotransferase subunit C): involved in, IBA; IEA
- TUFM: involved in, IDA PMID:2808417
- MRPL57: involved in, HDA PMID:11402041
- TSFM: involved in, IDA PMID:2808417; IEA
- MRPS15: involved in, HDA PMID:11402041
- MRPS11: involved in, HDA PMID:11402041
- MRPS12: involved in, HDA PMID:11402041
- DAP3 (death associated protein 3): involved in, HDA PMID:11402041
- PTCD3 (pentatricopeptide repeat domain 3): involved in, IEA; ISS; IBA
- MRPS14: involved in, HDA PMID:11402041; IBA
- MRPL43: involved in, IEA; IBA
- MRPS16: involved in, HDA PMID:11402041
- GFM2: involved in, ISS; IBA; IEA
- MRPS34: involved in, HDA PMID:11402041; IBA
- MRPS2: involved in, HDA PMID:11402041
- MRPS35: involved in, HDA PMID:11402041; IEA
- MRPS6: involved in, HDA PMID:11402041
- MRPS28: involved in, ISS; IBA; IEA
- QRSL1 (glutaminyl-tRNA amidotransferase subunit QRSL1): involved in, IEA; IBA
- MRPS24: involved in, HDA PMID:11402041
- MRPS22: involved in, HDA PMID:11402041
- MRPS5: involved in, HDA PMID:11402041
- MRPS25: involved in, HDA PMID:11402041; IBA
- MRPL51: involved in, HDA PMID:11402041

Genes annotated directly: involved in, IEA (4):
- MRPL52
- CHCHD1 (coiled-coil-helix-coiled-coil-helix domain containing 1)
- GATB (glutamyl-tRNA amidotransferase subunit B)
- FASTKD2 (FAST kinase domains 2)

Genes annotated directly: involved in, IBA (12):
MRPL17, MRPL32, HARS2, MRPL47, MRPL9, MRPL16, IARS2, MRPL48, MRPL21, MRPL2, RARS2, LARS2

Further genes annotated to more specific terms (15):
- AARS2
- DARS2
- EARS2
- GFM1
- MRPL44
- MRPL58
- MRRF
- MTIF2
- MTIF3
- MTRF1
- MTRF1L
- MTRFR
- SARS2
- WARS2
- YARS2 (tyrosyl-tRNA synthetase 2)

GO term: mitochondrial translation
The chemical reactions and pathways resulting in the formation of a protein in a mitochondrion. This is a ribosome-mediated process in which the information in messenger RNA (mRNA) is used to specify the sequence of amino acids in the protein; the mitochondrion has its own ribosomes and transfer RNAs, and uses a genetic code that differs from the nuclear code.
Identifier: GO:0032543
Synonyms: mitochondrial protein anabolism; mitochondrial protein biosynthesis; mitochondrial protein formation; mitochondrial protein synthesis; mitochondrial protein translation
Parent terms: is a translation; part of mitochondrial gene expression
Child terms with annotated genes: mitochondrial translational initiation (2); mitochondrial translational elongation (6); mitochondrial translational termination (4); tRNA aminoacylation for mitochondrial protein translation (6)
